Organism: Homo sapiens
Source: KEA3, STRING.bind library
Content: physical partners from STRING

Interacting proteins (9):
- MOB1B (MOB kinase activator 1B)
- MOB3B (MOB kinase activator 3B)
- MOB1A (MOB kinase activator 1A)
- PTEN (phosphatase and tensin homolog)
- MOB3C (MOB kinase activator 3C)
- SNTA1 (syntrophin alpha 1)
- PASK (PAS domain containing serine/threonine kinase)
- MOB3A (MOB kinase activator 3A)
- MOB2 (MOB kinase activator 2)

Kinase: MAST1 (microtubule associated serine/threonine kinase 1)
